microRNA set: ZRANB2
Species: Homo sapiens
Database: miEAA, NPInter mature

microRNAs (151):
hsa-miR-103a-2-5p, hsa-miR-105-3p, hsa-miR-107, hsa-miR-10a-3p, hsa-miR-10b-3p, hsa-miR-1179, hsa-miR-1197, hsa-miR-1208, hsa-miR-1224-3p, hsa-miR-1231, hsa-miR-124-3p, hsa-miR-1243, hsa-miR-1253, hsa-miR-126-3p, hsa-miR-1265, hsa-miR-1267, hsa-miR-1272, hsa-miR-1287-5p, hsa-miR-129-2-3p, hsa-miR-1290, hsa-miR-1304-5p, hsa-miR-138-2-3p, hsa-miR-139-3p, hsa-miR-140-3p, hsa-miR-144-3p,
hsa-miR-145-3p, hsa-miR-146a-3p, hsa-miR-146b-5p, hsa-miR-148a-3p, hsa-miR-149-3p, hsa-miR-15b-3p, hsa-miR-1827, hsa-miR-186-3p, hsa-miR-190a-5p, hsa-miR-192-3p, hsa-miR-19a-3p, hsa-miR-19b-1-5p, hsa-miR-200b-5p, hsa-miR-200c-3p, hsa-miR-203a-3p, hsa-miR-205-3p, hsa-miR-2052, hsa-miR-2054, hsa-miR-208a-3p, hsa-miR-208b-3p, hsa-miR-21-3p, hsa-miR-2115-3p, hsa-miR-215-5p, hsa-miR-219a-2-3p, hsa-miR-224-3p,
hsa-miR-28-3p, hsa-miR-296-3p, hsa-miR-297, hsa-miR-298, hsa-miR-299-3p, hsa-miR-29a-3p, hsa-miR-301a-3p, hsa-miR-302a-3p, hsa-miR-302c-3p, hsa-miR-3064-3p, hsa-miR-30a-3p, hsa-miR-30b-3p, hsa-miR-30c-1-3p, hsa-miR-30d-3p, hsa-miR-30e-3p, hsa-miR-3148, hsa-miR-3149, hsa-miR-3153, hsa-miR-3166, hsa-miR-3167, hsa-miR-3171, hsa-miR-3174, hsa-miR-32-3p, hsa-miR-3200-3p, hsa-miR-323a-3p,
hsa-miR-328-3p, hsa-miR-33a-3p, hsa-miR-33b-3p, hsa-miR-34a-3p, hsa-miR-361-3p, hsa-miR-362-5p, hsa-miR-369-3p, hsa-miR-370-3p, hsa-miR-374a-3p, hsa-miR-374c-5p, hsa-miR-379-3p, hsa-miR-380-3p, hsa-miR-383-5p, hsa-miR-409-5p, hsa-miR-411-3p, hsa-miR-4269, hsa-miR-4275, hsa-miR-4282, hsa-miR-4288, hsa-miR-429, hsa-miR-4291, hsa-miR-4302, hsa-miR-449a, hsa-miR-449b-3p, hsa-miR-452-3p,
hsa-miR-466, hsa-miR-4676-3p, hsa-miR-486-3p, hsa-miR-495-3p, hsa-miR-497-3p, hsa-miR-499a-3p, hsa-miR-500b-5p, hsa-miR-506-3p, hsa-miR-511-5p, hsa-miR-513a-3p, hsa-miR-522-3p, hsa-miR-526b-3p, hsa-miR-543, hsa-miR-545-3p, hsa-miR-548a-3p, hsa-miR-548c-3p, hsa-miR-548n, hsa-miR-548v, hsa-miR-551b-3p, hsa-miR-5688, hsa-miR-576-3p, hsa-miR-577, hsa-miR-578, hsa-miR-579-3p, hsa-miR-590-3p,
hsa-miR-592, hsa-miR-606, hsa-miR-632, hsa-miR-634, hsa-miR-640, hsa-miR-641, hsa-miR-6504-3p, hsa-miR-655-3p, hsa-miR-656-3p, hsa-miR-664a-3p, hsa-miR-675-3p, hsa-miR-6893-3p, hsa-miR-7-2-3p, hsa-miR-708-3p, hsa-miR-7153-5p, hsa-miR-760, hsa-miR-769-3p, hsa-miR-874-3p, hsa-miR-876-3p, hsa-miR-876-5p, hsa-miR-877-3p, hsa-miR-887-3p, hsa-miR-892c-3p, hsa-miR-922, hsa-miR-934,
hsa-miR-944
